Disease: Pulmonary Thromboembolisms
Species: Homo sapiens
Database: DisGeNET, all sources
UMLS: C0524702
Class: Disease or Syndrome

Score 0.3 or more (12):
MTHFR, PLAT, CAT, EPO, FGA, KLKB1, PLAU, TBXA2R, THBD, XDH, MERTK, DAB2IP

Score below 0.1, mostly text-mined (21):
F5, F2, PROC, CPB2, DPEP1, F3, FABP4, GSN, HGF, NPPB, SERPINE1, PLG, SELP, TRO, USP14, GDF15, EFEMP2, QTRT1, ORAI1, COPD, PEAR1
